Organism: Homo sapiens
Source: MSigDB 2026.2.Hs, WikiPathways

Members (55):
- AXIN1 (axin 1)
- BLK (BLK proto-oncogene, Src family tyrosine kinase)
- BMP1 (bone morphogenetic protein 1)
- C8orf74 (chromosome 8 open reading frame 74)
- CGAS (cyclic GMP-AMP synthase)
- CLDN23 (claudin 23)
- CSTA (cystatin A)
- CTNNB1 (catenin beta 1)
- CTSB (cathepsin B)
- CTSD (cathepsin D)
- DEFB134 (defensin beta 134)
- DEFB135 (defensin beta 135)
- DEFB136 (defensin beta 136)
- ERI1 (exoribonuclease 1)
- FAM167A (family with sequence similarity 167 member A)
- FAM167A-AS1 (FAM167A antisense RNA 1)
- FCGR2A (Fc gamma receptor IIa)
- FCGR2B (Fc gamma receptor IIb)
- FDFT1 (farnesyl-diphosphate farnesyltransferase 1)
- GATA4 (GATA binding protein 4)
- HEPACAM2 (HEPACAM family member 2)
- HSPD1 (heat shock protein family D (Hsp60) member 1)
- MAPK1 (mitogen-activated protein kinase 1)
- MAPK3 (mitogen-activated protein kinase 3)
- MCRS1 (microspherule protein 1)
- MEPE (matrix extracellular phosphoglycoprotein)
- MFHAS1 (multifunctional ROCO family signaling regulator 1)
- MSRA (methionine sulfoxide reductase A)
- MTMR6 (myotubularin related protein 6)
- MTMR7 (myotubularin related protein 7)
- MTMR8 (myotubularin related protein 8)
- MTMR9 (myotubularin related protein 9)
- NEIL2 (nei like DNA glycosylase 2)
- NKX6-1 (NK6 homeobox 1)
- NUMA1 (nuclear mitotic apparatus protein 1)
- PDX1 (pancreatic and duodenal homeobox 1)
- PINX1 (PIN2 (TERF1) interacting telomerase inhibitor 1)
- PPP1R3B (protein phosphatase 1 regulatory subunit 3B)
- PRSS51 (serine protease 51)
- PRSS55 (serine protease 55)
- RAF1 (Raf-1 proto-oncogene, serine/threonine kinase)
- RP1L1 (RP1 like 1)
- S100A10 (S100 calcium binding protein A10)
- SGPL1 (sphingosine-1-phosphate lyase 1)
- SLBP (stem-loop histone mRNA binding protein)
- SLC2A4 (solute carrier family 2 member 4)
- SLC35G5 (solute carrier family 35 member G5)
- SOX7 (SRY-box transcription factor 7)
- TBX5 (T-box transcription factor 5)
- TERF1 (telomeric repeat binding factor 1)
- TERT (telomerase reverse transcriptase)
- TLR2 (toll like receptor 2)
- TLR4 (toll like receptor 4)
- TNKS (tankyrase)
- XKR6 (XK related 6)

Gene set: WP_8P23_1_COPY_NUMBER_VARIATION_SYNDROME
8p23 1 copy number variation syndrome
Exact source: WP5346
